SOX6 (SRY-box transcription factor 6)
Homo sapiens, ChEA3 tissue library, prostate

Content: genes co-expressed with the factor in samples of this tissue

Co-expressed genes (300):
FAM186A, RP11-551L14.4, KLHL33, ABCC9, TCF23, CRYBB2P1, CDC20B, HERC2P8, KIR3DX1, MS4A2, ANKS4B, HERC2P5, ZNF788P, CD84, FCAR, ODF2L, CD226, SLC28A2, SVOP, BCO2, LRMDA, PCDHB1, FAM180B, FOXL2NB, PPP2R2B,
CCL22, ZDHHC15, CACNG8, ZNF487, ACBD7, RRP8, XRRA1, SAG, FAM227A, RP11-307A17.2, ZNF665, ZNF674, CACNA1A, MTCO1P25, CNDP1, C2orf81, ZNF713, MOBP, VTI1A, GNRHR2, GPR155, LRRC57, TRIM72, PTGES3L, PDZD7,
NIBAN3, ATF7IP2, FRA10AC1, ZNF774, OR7D2, DCDC1, HTN3, RP11-455G16.1, DRC5, TRMT9B, GPR82, OR7E94P, TEX9, IKZF3, RPS6KA5, XKR4, LTO1, RP11-849H4.2, MGAT4C, NEDD4, ZNF660, DRC8, ZNF556, RP11-111M22.2, ZNF37BP,
ZBTB8A, CTD-2521M24.4, KATNAL2, CFAP97D1, PAAF1, ZNF554, C5AR2, KCNE4, SPEF2, TSPAN10, ZNF506, ATP1A4, ABRAXAS1, GABPB2, ZNF382, ZSCAN5A, SLC18A1, SLFN12L, GSG1, PRR19, MCF2L2, C4BPB, ZBTB8B, CCR4, ANKLE1,
TOGARAM2, RP11-390M11.1, SBF2, CHRNA7, SFT2D2, SLC7A14, ACKR2, RABGAP1L, SYT15, ZNF829, ZNF157, DAPK2, KCNV1, ASB3, BCAS4, RP11-1016B18.1, SYNPO2L, GPALPP1, ZNF268, ARHGAP22, ZNF37A, WHAMMP2, NXNL2, GLIPR1L2, SLC25A16,
MDM4, SULT1B1, CA5A, RAD51D, ZBTB25, ZNF793, MIPOL1, FFAR4, ABCA6, HTN1, AP4S1, MTND1P10, C5AR1, SLC14A2, PCDHA4, HINFP, PTCHD1, GPLD1, ZNF891, C8orf34, EPPIN, CORIN, MTO1, OLA1P3, CSMD3,
PLA2G4C, WDPCP, ZNF670-ZNF695, ZNF546, GIMAP2, TMEM266, COL28A1, MYO15A, NPFFR1, CASP16P, DNAJC24, FAM221A, CTCFL, TYW5, TMEM236, ZNF519, OPHN1, ABCA9, KIF6, WFDC11, UGGT2, LINC02898, FGF5, TMC2, NEK5,
SLC35E3, ATP10B, SNX29P2, RPAP2, PIPOX, ZNF557, AC073065.3, PBX1, AGO3, ELOCP33, DNAAF1, ZNF33BP1, ESR2, ZNF70, LCTL, CCDC122, MAB21L3, ZKSCAN3, ZNF527, CYB5R5, SLC27A5, ZFP14, CFAP54, NME7, INSYN2A,
EYS, SPATA31A7, ZNF347, FRRS1L, KYNU, ZNF785, ZNF766, C4orf36, ZNF791, KIN, GPR137C, DDX25, PRXL2C, RILPL1, SDCCAG8, RFTN2, MS4A7, CATSPER2, CTD-2245F17.3, POU2F1, ORC4, PPP5D1P, WDR31, FBXL2, LPAL2,
TESPA1, KCNJ5, XKR9, TCTN1, NTRK3, SHC4, ZNF667, RP11-339B9.1, CDH8, RP5-1000K24.2, KLRD1, PLEKHA5, OR11A1, AC008072.1, KIAA1328, TMEM45A, AC083899.1, CRPPA, CYB5R4, ASPA, TPH2, DYNAP, DLEU1, BBIP1, CEP112,
ALG11, GOLGA8R, ARL10, LAIR1, SLC12A3, HYPK, ATXN3, AS3MT, AC109486.1, AC008565.1, RP11-44D5.1, PGBD4, ORAI2, NOPCHAP1, NANOG, SPINK9, RNF125, SLC4A8, GALR1, FRK, TBC1D8B, AC156455.2, AMER2, ADGRD2, FSIP2,
C12orf76, SLC24A4, ATP6V0A2, ACOT11, FAM241A, ZNF26, KPNA5, LY9, HTRA4, WHAMMP3, GVINP1, RP11-153M7.3, WTIP, PDE4C, CCDC148, CTD-2026D20.3, INO80C, TRIM44, LDHAL6CP, TMEM212, DMAC2L, TSSC2, SCN3B, DAND5, ADAMTSL3
